Gene list: Cerebral astrocytoma childhood
Species: Homo sapiens
Database: Enrichr library Rare Diseases GeneRIF Gene Lists
Set type: genes associated with a disease
Resource: https://www.ncbi.nlm.nih.gov/gene/about-generif

Genes (45):
- BCL2 (BCL2 apoptosis regulator)
- BIRC5 (baculoviral IAP repeat containing 5)
- BRAF (B-Raf proto-oncogene, serine/threonine kinase)
- CASP3 (caspase 3)
- CCDC26 (CCDC26 long non-coding RNA)
- CCND1 (cyclin D1)
- CDKN2A (cyclin dependent kinase inhibitor 2A)
- CTAG1B (cancer/testis antigen 1B)
- CYP1A1 (cytochrome P450 family 1 subfamily A member 1)
- ERBB3 (erb-b2 receptor tyrosine kinase 3)
- GAP43 (growth associated protein 43)
- GSTM1 (glutathione S-transferase mu 1)
- H3-3A (H3.3 histone A)
- H3C2 (H3 clustered histone 2)
- HDAC9 (histone deacetylase 9)
- HRAS (HRas proto-oncogene, GTPase)
- IDH1 (isocitrate dehydrogenase (NADP(+)) 1)
- IDH2 (isocitrate dehydrogenase (NADP(+)) 2)
- IGFBP2 (insulin like growth factor binding protein 2)
- KIAA1549 (KIAA1549)
- KRAS (KRas proto-oncogene, GTPase)
- MAP2K1 (mitogen-activated protein kinase kinase 1)
- MET (MET proto-oncogene, receptor tyrosine kinase)
- MIR15A (microRNA 15a)
- MIR24-1 (microRNA 24-1)
- MIR363 (microRNA 363)
- MSH6 (mutS homolog 6)
- MTOR (mechanistic target of rapamycin kinase)
- NGFR (nerve growth factor receptor)
- NRAS (NRAS proto-oncogene, GTPase)
- PARP1 (poly(ADP-ribose) polymerase 1)
- PBXIP1 (PBX homeobox interacting protein 1)
- PDLIM1 (PDZ and LIM domain 1)
- PMS2 (PMS1 homolog 2, mismatch repair system component)
- POLE (DNA polymerase epsilon, catalytic subunit)
- PRKDC (protein kinase, DNA-activated, catalytic subunit)
- PROM1 (prominin 1)
- REST (RE1 silencing transcription factor)
- RTEL1 (regulator of telomere elongation helicase 1)
- SMN1 (survival of motor neuron 1, telomeric)
- SOX10 (SRY-box transcription factor 10)
- STAT3 (signal transducer and activator of transcription 3)
- TERT (telomerase reverse transcriptase)
- TP53 (tumor protein p53)
- WT1 (WT1 transcription factor)
